positive regulation of cellular extravasation
Mus musculus, Gene Ontology annotations

Any process that activates or increases the frequency, rate, or extent of cellular extravasation.

Identifier: GO:0002693
Synonyms: up regulation of cellular extravasation; up-regulation of cellular extravasation; upregulation of cellular extravasation
Parent terms: is a positive regulation of leukocyte migration; is a regulation of cellular extravasation
Regulates: positively regulates cellular extravasation
Child terms with annotated genes: positive regulation of neutrophil extravasation (9); positive regulation of T cell extravasation (4); positive regulation of monocyte extravasation (5)
Aspect: biological process
Evidence codes: IBA biological aspect of ancestor; IEA electronic annotation; IMP mutant phenotype; ISO sequence orthology

Genes annotated directly (8):
- Pecam1 (platelet/endothelial cell adhesion molecule 1): involved in, ISO
- Ccl2 (C-C motif chemokine ligand 2): involved in, ISO; IEA
- Icam1 (intercellular adhesion molecule 1): involved in, IEA; ISO
- Thy1 (thymus cell antigen 1, theta): involved in, IEA; ISO
- Lyve1 (lymphatic vessel endothelial hyaluronan receptor 1): involved in, IEA; ISO
- Ptafr (platelet-activating factor receptor): involved in, ISO
- Adam8 (a disintegrin and metallopeptidase domain 8): involved in, IMP PMID:20194813; IBA
- Plvap (plasmalemma vesicle associated protein): involved in, IMP PMID:19420356; IBA; ISO

Further genes annotated to more specific terms (15):
Mdk, Ptger4, Ripor2, Cd99, Pdgfd, Ptger3, Pawr, Jam3, Fadd, Cd47, Med23, Ccr2, Cd99l2, Il1r1, Ager
